Organism: Homo sapiens
Source: Harmonizome dataset CCLE Cell Line Gene Mutation Profiles
Set type: cell line
Association: gene-cell line associations by mutation of gene in cell line
Measurement: gene mutation by hybrid capture sequencing

Genes (110):
- VEGFC (vascular endothelial growth factor C)
- ITPR2 (inositol 1,4,5-trisphosphate receptor type 2)
- PAK5 (p21 (RAC1) activated kinase 5)
- CHL1 (cell adhesion molecule L1 like)
- CASP2 (caspase 2)
- NCAM1 (neural cell adhesion molecule 1)
- MAML3 (mastermind like transcriptional coactivator 3)
- DMPK (DM1 protein kinase)
- NFATC1 (nuclear factor of activated T cells 1)
- CIT (citron rho-interacting serine/threonine kinase)
- MAP3K5 (mitogen-activated protein kinase kinase kinase 5)
- LCP1 (lymphocyte cytosolic protein 1)
- BICRA (BRD4 interacting chromatin remodeling complex associated protein)
- MAP4K1 (mitogen-activated protein kinase kinase kinase kinase 1)
- NPR1 (natriuretic peptide receptor 1)
- IL1RAP (interleukin 1 receptor accessory protein)
- ADAM17 (ADAM metallopeptidase domain 17)
- AURKA (aurora kinase A)
- EIF4EBP1 (eukaryotic translation initiation factor 4E binding protein 1)
- TTN (titin)
- HDAC4 (histone deacetylase 4)
- MAP2K5 (mitogen-activated protein kinase kinase 5)
- KRAS (KRas proto-oncogene, GTPase)
- ADAM28 (ADAM metallopeptidase domain 28)
- ADGRG4 (adhesion G protein-coupled receptor G4)
- ABI1 (abl interactor 1)
- CDC34 (cell division cycle 34, ubiquitin conjugating enzyme)
- RHOH (ras homolog family member H)
- NUP210 (nucleoporin 210)
- NR1H2 (nuclear receptor subfamily 1 group H member 2)
- NCOA3 (nuclear receptor coactivator 3)
- MAPK14 (mitogen-activated protein kinase 14)
- NFIA (nuclear factor I A)
- OMD (osteomodulin)
- BCR (BCR activator of RhoGEF and GTPase)
- BAG4 (BAG cochaperone 4)
- CCNE1 (cyclin E1)
- HNF1A (HNF1 homeobox A)
- GUCY2C (guanylate cyclase 2C)
- FGFR3 (fibroblast growth factor receptor 3)
- FN1 (fibronectin 1)
- CLTCL1 (clathrin heavy chain like 1)
- TCF21 (transcription factor 21)
- UNC79 (unc-79 subunit of NALCN channel complex)
- JUNB (JunB proto-oncogene, AP-1 transcription factor subunit)
- PDK4 (pyruvate dehydrogenase kinase 4)
- HIF1A (hypoxia inducible factor 1 subunit alpha)
- PRKDC (protein kinase, DNA-activated, catalytic subunit)
- NEK3 (NIMA related kinase 3)
- ALPK3 (alpha kinase 3)
- PGGT1B (protein geranylgeranyltransferase type I subunit beta)
- ERBB3 (erb-b2 receptor tyrosine kinase 3)
- CHD1 (chromodomain helicase DNA binding protein 1)
- PTCH2 (patched 2)
- NGF (nerve growth factor)
- CARD10 (caspase recruitment domain family member 10)
- ZNF608 (zinc finger protein 608)
- ELAVL1 (ELAV like RNA binding protein 1)
- CREB3L2 (cAMP responsive element binding protein 3 like 2)
- MAF (MAF bZIP transcription factor)
- CDH1 (cadherin 1)
- DIABLO (diablo IAP-binding mitochondrial protein)
- BMP4 (bone morphogenetic protein 4)
- KDM6A (lysine demethylase 6A)
- ILK (integrin linked kinase)
- NUP214 (nucleoporin 214)
- MAPK10 (mitogen-activated protein kinase 10)
- TBX18 (T-box transcription factor 18)
- DNAH8 (dynein axonemal heavy chain 8)
- JARID2 (jumonji and AT-rich interaction domain containing 2)
- PAX3 (paired box 3)
- ABCC3 (ATP binding cassette subfamily C member 3)
- TBCK (TBC1 domain containing kinase)
- TSC2 (TSC complex subunit 2)
- WNK4 (WNK lysine deficient protein kinase 4)
- TNF (tumor necrosis factor)
- DACH1 (dachshund family transcription factor 1)
- AURKC (aurora kinase C)
- NPM1 (nucleophosmin 1)
- GRIA3 (glutamate ionotropic receptor AMPA type subunit 3)
- CACNB2 (calcium voltage-gated channel auxiliary subunit beta 2)
- PGR (progesterone receptor)
- STK25 (serine/threonine kinase 25)
- TMEM123 (transmembrane protein 123)
- KLK7 (kallikrein related peptidase 7)
- RBPJ (recombination signal binding protein for immunoglobulin kappa J region)
- MUTYH (mutY DNA glycosylase)
- ACACA (acetyl-CoA carboxylase alpha)
- MTMR11 (myotubularin related protein 11)
- PPP3CA (protein phosphatase 3 catalytic subunit alpha)
- MAP3K14 (mitogen-activated protein kinase kinase kinase 14)
- ALPK2 (alpha kinase 2)
- MSH3 (mutS homolog 3)
- SOX2 (SRY-box transcription factor 2)
- PDE4DIP (phosphodiesterase 4D interacting protein)
- FMN2 (formin 2)
- CEP43 (centrosomal protein 43)
- SEPTIN9 (septin 9)
- MAPKBP1 (mitogen-activated protein kinase binding protein 1)
- POU5F1B (POU class 5 homeobox 1B)
- FLNA (filamin A)
- MAP3K1 (mitogen-activated protein kinase kinase kinase 1)
- EXT1 (exostosin glycosyltransferase 1)
- NOTCH4 (notch receptor 4)
- F8 (coagulation factor VIII)
- FANCD2 (FA complementation group D2)
- MECOM (MDS1 and EVI1 complex locus)
- FLI1 (Fli-1 proto-oncogene, ETS transcription factor)
- DDX6 (DEAD-box helicase 6)
- CDK10 (cyclin dependent kinase 10)

Gene set: UMUC3
